Organism: Mus musculus
Source: TargetScan Mouse
Method: predicted from conserved seed matches in 3' UTRs; 8mer sites are usually the strongest, then 7mer-m8 and 7mer-A1

Predicted targets whose best site is 7mer-1a (42):
4731417B20Rik Aco2 Agfg1 App Arhgef12 Cux1 Dnmt3a Eif4g2 Eif6 Epn2 Erbb4 Fgf7 Fos Foxp1 Gpbp1 Hnrnpdl Immt Ipo7 Itgb3bp Kif5c Lss Mat2a Mdp1 Mlkl Mmp24
Mob4 Mtpn Pank1 Phka1 Qki Qtman Rapgef2 Rapgef6 Rasl10b Ric1 Runx1 Slitrk4 Sox11 Taf4 Tmed9 Tnpo1 Wipf2

Predicted targets whose best site is 7mer-m8 (50):
- Ankrd63 (ankyrin repeat domain 63)
- Arid2 (AT-rich interaction domain 2)
- Atxn10 (ataxin 10)
- Cd274 (CD274 antigen)
- Cdk19 (cyclin dependent kinase 19)
- Clec3a (C-type lectin domain family 3, member a)
- Cry2 (cryptochrome circadian regulator 2)
- Ctnnal1 (catenin alpha like 1)
- Cyp2b13 (cytochrome P450, family 2, subfamily b, polypeptide 13)
- Dtx4 (deltex 4, E3 ubiquitin ligase)
- Eloc (elongin C)
- Epas1 (endothelial PAS domain protein 1)
- Foxn3 (forkhead box N3)
- Frrs1l (ferric-chelate reductase 1 like)
- Gas7 (growth arrest specific 7)
- Gfer (growth factor, augmenter of liver regeneration)
- Gm9881 (predicted gene 9881)
- Grap2 (GRB2-related adaptor protein 2)
- Hipk2 (homeodomain interacting protein kinase 2)
- Hjurp (Holliday junction recognition protein)
- Hmgn2 (high mobility group nucleosomal binding domain 2)
- Kcnh7 (potassium voltage-gated channel, subfamily H (eag-related), member 7)
- Kcnj3 (potassium inwardly-rectifying channel, subfamily J, member 3)
- Kcnj4 (potassium inwardly-rectifying channel, subfamily J, member 4)
- Lin28a (lin-28 homolog A)
- Mettl16 (methyltransferase 16, N6-methyladenosine)
- Neurod1 (neurogenic differentiation 1)
- Nnat (neuronatin)
- Nup153 (nucleoporin 153)
- Prkag1 (protein kinase, AMP-activated, gamma 1 non-catalytic subunit)
- Rad21l (RAD21-like (S. pombe))
- Rbm26 (RNA binding motif protein 26)
- Rbm3 (RNA binding motif (RNP1, RRM) protein 3)
- Samd8 (sterile alpha motif domain containing 8)
- Scamp1 (secretory carrier membrane protein 1)
- Slc35a3 (solute carrier family 35 (UDP-N-acetylglucosamine (UDP-GlcNAc) transporter), member 3)
- Snx11 (sorting nexin 11)
- Sp7 (Sp7 transcription factor 7)
- Sppl2a (signal peptide peptidase like 2A)
- Spred3 (sprouty-related EVH1 domain containing 3)
- Stau2 (staufen double-stranded RNA binding protein 2)
- Syt2 (synaptotagmin II)
- Tbcel (tubulin folding cofactor E-like)
- Tbkbp1 (TBK1 binding protein 1)
- Tmem167b (transmembrane protein 167B)
- Tshz1 (teashirt zinc finger family member 1)
- Ube2r2 (ubiquitin-conjugating enzyme E2R 2)
- Ubxn7 (UBX domain protein 7)
- Uggt1 (UDP-glucose glycoprotein glucosyltransferase 1)
- Vegfa (vascular endothelial growth factor A)

Predicted targets whose best site is 8mer (111):
- Acap3 (ArfGAP with coiled-coil, ankyrin repeat and PH domains 3)
- Acvr1b (activin A receptor, type 1B)
- Adarb2 (adenosine deaminase, RNA-specific, B2)
- Adss2 (adenylosuccinate synthase 2)
- Alk (anaplastic lymphoma kinase)
- Ambra1 (autophagy/beclin 1 regulator 1)
- Ankrd11 (ankyrin repeat domain 11)
- Ankrd13c (ankyrin repeat domain 13c)
- Arhgap11a (Rho GTPase activating protein 11A)
- Bloc1s6 (biogenesis of lysosomal organelles complex-1, subunit 6, pallidin)
- Brcc3 (BRCA1/BRCA2-containing complex, subunit 3)
- Brip1 (BRCA1 interacting protein C-terminal helicase 1)
- Cables1 (CDK5 and Abl enzyme substrate 1)
- Cdca2 (cell division cycle associated 2)
- Cert1 (ceramide transporter 1)
- Cldn12 (claudin 12)
- Cnih1 (cornichon family AMPA receptor auxiliary protein 1)
- Csrp1 (cysteine and glycine-rich protein 1)
- Ctnnd1 (catenin delta 1)
- Ddx6 (DEAD-box helicase 6)
- Dlg2 (discs large MAGUK scaffold protein 2)
- Dsg3 (desmoglein 3)
- Dusp12 (dual specificity phosphatase 12)
- Eif4ebp2 (eukaryotic translation initiation factor 4E binding protein 2)
- Elavl2 (ELAV like RNA binding protein 2)
- Elp4 (elongator acetyltransferase complex subunit 4)
- Ermp1 (endoplasmic reticulum metallopeptidase 1)
- Fryl (FRY like transcription coactivator)
- Galnt16 (polypeptide N-acetylgalactosaminyltransferase 16)
- Galnt7 (polypeptide N-acetylgalactosaminyltransferase 7)
- Gldn (gliomedin)
- Gm28635
- Gmfg (glia maturation factor, gamma)
- Gpr174 (G protein-coupled receptor 174)
- Hnrnpa1 (heterogeneous nuclear ribonucleoprotein A1)
- Hnrnph2 (heterogeneous nuclear ribonucleoprotein H2)
- Hoxa3 (homeobox A3)
- Hs2st1 (heparan sulfate 2-O-sulfotransferase 1)
- Htr2c (5-hydroxytryptamine (serotonin) receptor 2C)
- Hycc1 (hyccin PI4KA lipid kinase complex subunit 1)
- Ip6k3 (inositol hexaphosphate kinase 3)
- Irf1 (interferon regulatory factor 1)
- Kansl2 (KAT8 regulatory NSL complex subunit 2)
- Kirrel3 (kirre like nephrin family adhesion molecule 3)
- Klhdc10 (kelch domain containing 10)
- Lcorl (ligand dependent nuclear receptor corepressor-like)
- Mal2 (mal, T cell differentiation protein 2)
- Map7d1 (MAP7 domain containing 1)
- Mapk9 (mitogen-activated protein kinase 9)
- Mapkapk2 (MAP kinase-activated protein kinase 2)
- Mex3c (mex3 RNA binding family member C)
- Mga (MAX gene associated)
- Mims1 (mitochondrial inner membrane scaffold 1)
- Mme (membrane metallo endopeptidase)
- Msl2 (MSL complex subunit 2)
- Mtf2 (metal response element binding transcription factor 2)
- Nckap1 (NCK-associated protein 1)
- Npat (nuclear protein in the AT region)
- Nxph1 (neurexophilin 1)
- P3h2 (prolyl 3-hydroxylase 2)
- Pak4 (p21 (RAC1) activated kinase 4)
- Pcdh12 (protocadherin 12)
- Pcdh17 (protocadherin 17)
- Pgm2l1 (phosphoglucomutase 2-like 1)
- Pou3f2 (POU domain, class 3, transcription factor 2)
- Ppfia2 (protein tyrosine phosphatase, receptor type, f polypeptide (PTPRF), interacting protein (liprin), alpha 2)
- Prdx3 (peroxiredoxin 3)
- Prkca (protein kinase C, alpha)
- Ptpre (protein tyrosine phosphatase receptor type E)
- Pygo1 (pygopus 1)
- Rbms1 (RNA binding motif, single stranded interacting protein 1)
- Rmnd5a (required for meiotic nuclear division 5 homolog A)
- Rsf1 (remodeling and spacing factor 1)
- Scn3b (sodium channel, voltage-gated, type III, beta)
- Sh2b3 (SH2B adaptor protein 3)
- Shmt2 (serine hydroxymethyltransferase 2 (mitochondrial))
- Sla (src-like adaptor)
- Slc1a2 (solute carrier family 1 (glial high affinity glutamate transporter), member 2)
- Slc22a3 (solute carrier family 22 (organic cation transporter), member 3)
- Slc22a6 (solute carrier family 22 (organic anion transporter), member 6)
- Slc2a13 (solute carrier family 2 (facilitated glucose transporter), member 13)
- Slc2a6 (solute carrier family 2 (facilitated glucose transporter), member 6)
- Slc38a1 (solute carrier family 38, member 1)
- Sorcs1 (sortilin-related VPS10 domain containing receptor 1)
- Sp110 (Sp110 nuclear body protein)
- Sppl3 (signal peptide peptidase 3)
- Srsf2 (serine and arginine-rich splicing factor 2)
- Stk38l (serine/threonine kinase 38 like)
- Strn3 (striatin, calmodulin binding protein 3)
- Syn2 (synapsin II)
- Taf9b (TATA-box binding protein associated factor 9B)
- Taok3 (TAO kinase 3)
- Tbc1d19 (TBC1 domain family, member 19)
- Tbc1d5 (TBC1 domain family, member 5)
- Tbck (TBC1 domain containing kinase)
- Tent4b (terminal nucleotidyltransferase 4B)
- Tmem132b (transmembrane protein 132B)
- Tmem260 (transmembrane protein 260)
- Tmt1a (thiol methyltransferase 1A1)
- Trim33 (tripartite motif-containing 33)
- Trp53inp2 (transformation related protein 53 inducible nuclear protein 2)
- Tuba1a (tubulin, alpha 1A)
- Ubap1l (ubiquitin-associated protein 1-like)
- Upk1a (uroplakin 1A)
- Vps35 (VPS35 retromer complex component)
- Zc3h12b (zinc finger CCCH-type containing 12B)
- Zfp280d (zinc finger protein 280D)
- Zfp647 (zinc finger protein 647)
- Zfp706 (zinc finger protein 706)
- Zfp719 (zinc finger protein 719)
- Zkscan1 (zinc finger with KRAB and SCAN domains 1)

microRNA family: miR-383-5p.1
